# myelin sheath adaxonal region (GO:0035749)

Organism: Homo sapiens
Source: miEAA, GO Annotations indirect mature

microRNAs (123):
hsa-miR-103a-3p, hsa-miR-105-5p, hsa-miR-106a-3p, hsa-miR-106a-5p, hsa-miR-106b-3p, hsa-miR-106b-5p, hsa-miR-107, hsa-miR-10a-5p, hsa-miR-10b-5p, hsa-miR-1250-3p, hsa-miR-128-3p, hsa-miR-1287-5p, hsa-miR-130a-3p, hsa-miR-130a-5p, hsa-miR-130b-3p, hsa-miR-141-3p, hsa-miR-142-5p, hsa-miR-144-3p, hsa-miR-152-3p, hsa-miR-153-3p, hsa-miR-155-3p, hsa-miR-155-5p, hsa-miR-17-3p, hsa-miR-17-5p, hsa-miR-181a-5p,
hsa-miR-181b-5p, hsa-miR-181c-5p, hsa-miR-182-5p, hsa-miR-18a-5p, hsa-miR-190b-5p, hsa-miR-193a-3p, hsa-miR-193b-3p, hsa-miR-19a-3p, hsa-miR-19b-3p, hsa-miR-200a-3p, hsa-miR-200a-5p, hsa-miR-200c-3p, hsa-miR-200c-5p, hsa-miR-205-5p, hsa-miR-20a-3p, hsa-miR-20a-5p, hsa-miR-20b-5p, hsa-miR-21-3p, hsa-miR-21-5p, hsa-miR-214-3p, hsa-miR-216a-5p, hsa-miR-216b-3p, hsa-miR-217-5p, hsa-miR-22-3p, hsa-miR-221-3p,
hsa-miR-222-3p, hsa-miR-23a-3p, hsa-miR-23b-3p, hsa-miR-25-3p, hsa-miR-26a-1-3p, hsa-miR-26a-2-3p, hsa-miR-26a-5p, hsa-miR-26b-5p, hsa-miR-29a-3p, hsa-miR-29a-5p, hsa-miR-29b-3p, hsa-miR-29c-3p, hsa-miR-301a-3p, hsa-miR-301a-5p, hsa-miR-301b-3p, hsa-miR-302a-3p, hsa-miR-3144-3p, hsa-miR-32-5p, hsa-miR-3201, hsa-miR-320a-3p, hsa-miR-34a-3p, hsa-miR-3652, hsa-miR-3658, hsa-miR-3671, hsa-miR-370-5p,
hsa-miR-376a-5p, hsa-miR-377-3p, hsa-miR-382-5p, hsa-miR-425-5p, hsa-miR-4272, hsa-miR-429, hsa-miR-4328, hsa-miR-4430, hsa-miR-4505, hsa-miR-4653-3p, hsa-miR-4791, hsa-miR-486-5p, hsa-miR-492, hsa-miR-494-3p, hsa-miR-494-5p, hsa-miR-518c-3p, hsa-miR-519a-3p, hsa-miR-519c-3p, hsa-miR-519d-3p, hsa-miR-520d-5p, hsa-miR-524-5p, hsa-miR-543, hsa-miR-548ac, hsa-miR-548as-3p, hsa-miR-548av-3p,
hsa-miR-548bb-3p, hsa-miR-548d-3p, hsa-miR-548h-3p, hsa-miR-548z, hsa-miR-5787, hsa-miR-603, hsa-miR-607, hsa-miR-6074, hsa-miR-638, hsa-miR-6512-5p, hsa-miR-652-5p, hsa-miR-6826-5p, hsa-miR-6842-3p, hsa-miR-718, hsa-miR-744-3p, hsa-miR-7853-5p, hsa-miR-7856-5p, hsa-miR-8485, hsa-miR-889-5p, hsa-miR-92a-1-5p, hsa-miR-92a-3p, hsa-miR-92b-3p, hsa-miR-93-5p
